Organism: Bos taurus
Source: Gene Ontology annotations
Aspect: biological process
Evidence codes: IEA electronic annotation

Genes annotated directly (2):
- EIF2S1 (eukaryotic translation initiation factor 2 subunit alpha): involved in, IEA
- PPP1R15A (protein phosphatase 1 regulatory subunit 15A): involved in, IEA

Further genes annotated to more specific terms (3):
DNAJC3, EIF4G1, SESN2

GO term: regulation of translation in response to endoplasmic reticulum stress
Modulation of the frequency, rate or extent of translation as a result of endoplasmic reticulum stress.
Identifier: GO:0036490
Synonyms: regulation of translation in response to ER stress
Parent terms: is a regulation of translation in response to stress; part of response to endoplasmic reticulum stress
Child terms with annotated genes: regulation of translation initiation in response to endoplasmic reticulum stress (1); positive regulation of translation in response to endoplasmic reticulum stress (2); negative regulation of translation in response to endoplasmic reticulum stress (2)
